Organism: Xenopus laevis
Source: Gene Ontology annotations
Aspect: biological process
Evidence codes: IEA electronic annotation

Genes annotated directly: acts upstream of or within, IEA (5):
- cartptl.S (CART prepropeptide like S homeolog)
- cartptl.L (CART prepropeptide like L homeolog)
- MGC145330.L (uncharacterized protein MGC145330 L homeolog)
- cartpt.L (CART prepropeptide L homeolog)
- MGC145330.S (uncharacterized protein MGC145330 S homeolog)

GO term: negative regulation of appetite
Any process that reduces appetite.
Identifier: GO:0032099
Synonyms: down regulation of appetite; down-regulation of appetite; downregulation of appetite
Parent terms: is a negative regulation of response to food; is a regulation of appetite
